GO term: formation of translation preinitiation complex
Species: Aspergillus nidulans FGSC A4
Database: Gene Ontology annotations
Description: The joining of the small ribosomal subunit, ternary complex, and mRNA.
Identifier: GO:0001731
Synonyms: formation of translation pre-initiation complex; translation preinitiation complex assembly
Parent terms: is a protein-RNA complex assembly; part of cytoplasmic translational initiation
Aspect: biological process
Evidence codes: IBA biological aspect of ancestor; IEA electronic annotation

Genes annotated directly (5):
- ANIA_02992 (translation initiation factor eIF2 subunit beta): involved in, IBA
- ANIA_03156 (translation initiation factor eIF2 subunit alpha): involved in, IEA
- ANIA_04470 (translation initiation factor eIF2 subunit gamma): involved in, IBA; IEA
- ANIA_07350 (translation initiation factor 4B): involved in, IBA
- ANIA_10139 (putative RNA binding protein Ligatin/Tma64): involved in, IEA
